Set: Alternating hemiplegia of childhood
Species: Homo sapiens
Database: Enrichr library Rare Diseases AutoRIF Gene Lists
Set type: genes associated with a disease
Resource: https://amp.pharm.mssm.edu/geneshot/

Genes (41):
ABR, ADCY5, ANK2, ANO3, ATP1A1, ATP1A2, ATP1A3, BAD, CA1, CACNA1A, CACNA1C, CBLIF, CD63, CIZ1, CR2, DIABLO, FOS, FXYD1, FXYD2, FXYD6, GAN, GCH1, GNAL, NLRP3, PINK1,
PLA2G6, POLG, PRKN, PRKRA, PRRT2, RHO, SCN1A, SLC1A2, SLC1A3, SLC2A1, SLC2A3, STAM, TAF1, TBC1D24, TUBB4A, UBC
